Organism: Mus musculus
Source: Alliance of Genome Resources disease annotations
Evidence codes: IEA electronic annotation

Associated genes (6):
- Nop14 (NOP14 nucleolar protein): implicated via orthology, IEA based on NOP14 (Sce)
- Pdgfa (platelet derived growth factor, alpha): marker via orthology, IEA based on Pdgfa (Rno)
- Pdgfb (platelet derived growth factor subunit B): marker via orthology, IEA based on Pdgfb (Rno)
- Pdgfra (platelet derived growth factor receptor, alpha polypeptide): marker via orthology, IEA based on Pdgfra (Rno)
- Pdgfrb (platelet derived growth factor receptor, beta polypeptide): marker via orthology, IEA based on Pdgfrb (Rno)
- Pdpn (podoplanin): marker via orthology, IEA based on Pdpn (Rno)

Disease: oligohydramnios
A placenta disease that is characterized by a deficiency of amniotic fluid sometimes resulting in an embryonic defect through adherence between embryo and amnion.
Identifier: DOID:12215
Synonyms: antepartum oligohydramnios; oligohydramnios - delivered
Parent terms: is a placenta disease; is a Pregnancy Complications
